# lipid export from cell

Organism: Drosophila melanogaster
Source: Gene Ontology annotations
Aspect: biological process
Evidence codes: IMP mutant phenotype

The directed movement of a lipid from a cell, into the extracellular region.

Genes annotated directly (1):
- CG3829 (uncharacterized protein): involved in, IMP PMID:38713014

Identifier: GO:0140353
Parent terms: is a lipid transport; is a export from cell
